microRNA set: positive regulation of enamel mineralization (GO:0070175)
Species: Homo sapiens
Database: miEAA, GO Annotations indirect mature

microRNAs (90):
hsa-miR-4793-5p, hsa-miR-223-3p, hsa-miR-6825-5p, hsa-miR-449b-5p, hsa-miR-3926, hsa-miR-1909-3p, hsa-miR-455-3p, hsa-miR-486-3p, hsa-miR-5010-5p, hsa-miR-4717-5p, hsa-miR-6836-5p, hsa-miR-7111-5p, hsa-miR-92a-3p, hsa-miR-1295b-3p, hsa-miR-5698, hsa-miR-4525, hsa-miR-4784, hsa-miR-6512-3p, hsa-miR-330-3p, hsa-miR-508-5p, hsa-miR-5703, hsa-miR-6499-3p, hsa-miR-4537, hsa-miR-7106-5p, hsa-miR-132-3p,
hsa-miR-144-3p, hsa-miR-484, hsa-miR-29b-3p, hsa-miR-15a-3p, hsa-miR-4418, hsa-miR-217-5p, hsa-miR-3065-3p, hsa-miR-4447, hsa-miR-4723-5p, hsa-miR-4688, hsa-miR-194-3p, hsa-miR-7109-5p, hsa-miR-34c-5p, hsa-miR-29a-3p, hsa-miR-5704, hsa-miR-6132, hsa-miR-615-3p, hsa-miR-6742-3p, hsa-miR-625-5p, hsa-miR-6516-5p, hsa-miR-4516, hsa-miR-6870-5p, hsa-miR-6722-3p, hsa-miR-557, hsa-miR-6516-3p,
hsa-miR-29c-3p, hsa-miR-4665-5p, hsa-miR-6807-3p, hsa-miR-3150b-3p, hsa-miR-6849-3p, hsa-miR-6507-3p, hsa-miR-34a-5p, hsa-miR-509-3-5p, hsa-miR-8087, hsa-miR-1205, hsa-miR-509-5p, hsa-miR-16-5p, hsa-miR-6835-3p, hsa-miR-5196-3p, hsa-miR-433-3p, hsa-miR-765, hsa-miR-4434, hsa-miR-1275, hsa-miR-6720-5p, hsa-miR-661, hsa-miR-3680-3p, hsa-miR-145-5p, hsa-miR-449a, hsa-miR-4524a-3p, hsa-miR-507,
hsa-miR-944, hsa-miR-95-5p, hsa-miR-1296-3p, hsa-miR-766-3p, hsa-miR-4472, hsa-miR-494-3p, hsa-miR-101-3p, hsa-miR-488-5p, hsa-miR-335-5p, hsa-miR-509-3p, hsa-miR-6740-3p, hsa-miR-450b-5p, hsa-miR-186-3p, hsa-miR-1253, hsa-miR-6743-5p
